GO term: negative regulation of vascular endothelial growth factor signaling pathway
Species: Danio rerio
Database: Gene Ontology annotations
Description: Any process that stops, prevents or reduces the frequency, rate or extent of vascular endothelial growth factor signaling pathway.
Identifier: GO:1900747
Synonyms: down regulation of vascular endothelial growth factor signaling pathway; down regulation of vascular endothelial growth factor signalling pathway; down regulation of VEGF signaling; down regulation of VEGF-activated signaling pathway; down-regulation of vascular endothelial growth factor signaling pathway; down-regulation of vascular endothelial growth factor signalling pathway
Parent terms: is a negative regulation of signal transduction; is a regulation of vascular endothelial growth factor signaling pathway; is a negative regulation of cellular response to vascular endothelial growth factor stimulus
Regulates: negatively regulates vascular endothelial growth factor signaling pathway
Aspect: biological process
Evidence codes: IMP mutant phenotype

Genes annotated directly (1):
- gdf6a (growth differentiation factor 6a): acts upstream of or within, IMP PMID:29284606
